hsa-miR-374a
Homo sapiens, Harmonizome dataset TargetScan Predicted Nonconserved microRNA Targets

Link: http://www.targetscan.org/cgi-bin/targetscan/vert_70/targetscan.cgi?mirg=hsa-miR-374a
Set type: microRNA
Association: target gene-microRNA associations predicted using nonconserved miRNA seed sequences
Measurement: association by computational motif search

Genes (532):
HIBADH PNLIPRP3 MUC17 DBR1 GRXCR1 PRMT3 CWC27 PRPF18 SYNE1 NLRP11 ADD3 TBC1D19 ZSCAN25 ATF7 TNFAIP3 RASGRF1 SRSF5 TMPRSS11B TTC8 IL15 C10orf90 ZCCHC9 SLITRK1 ADCYAP1 IGFBP3
PDCD1 PCDHB15 C12orf56 ACAN BRWD1 TNFSF9 ZNF519 ZNF81 ZNF16 LTV1 HMGN5 PARP9 EEA1 PIGW CATSPERT TMEM192 PKD1L2 ANXA1 C4orf33 IDE TTC32 PATE1 GABRG1 FDXACB1 AGL
IL22 MTERF2 CASP12 ZFP36 STBD1 ACSL6 RANBP6 ATM HNMT N4BP2 UBE3A EYS MATCAP1 DMXL1 PLSCR5 MSH4 TMA16 PSMC3IP FOLH1 SAXO2 SLC22A10 MEP1B ZFP37 TPD52L2 KRCC1
LRRC58 XIRP2 MARS2 TM4SF19 CXCL5 BIRC3 CSGALNACT2 BEND4 NOL3 SEPSECS KIFBP THAP6 FOLH1B EIF4E ANKRA2 ZCCHC4 ASGR2 DNAAF4 SRSF10 FBXO43 MAGT1 BUB3 MYO5C ELOVL7 GATA3
SDR16C5 TMEM161B CLDN11 PPIL3 STXBP5 CCDC50 EPB41L2 MYF5 DISC1 BLTP1 MPHOSPH6 IGFBP7 SGPP1 SLC35F5 PF4V1 PLAC8 FRG2 LYPD6 PTGER3 CCDC39 RAB38 ATAD2 ATAD5 CA2 NUP35
TUSC1 ESCO2 PAPPA2 RGS5 ST8SIA4 IFNA2 DSN1 CCDC47 PCDHGA11 COL4A3 STARD13 TBC1D23 CAAP1 RELCH AP1S3 GSK3B TENT2 ALG10 GABRG2 SHISA3 EGFL6 SLC25A27 TTLL7 NDUFAF5 SWT1
SLC25A46 ZC3H8 FUT4 NEK2 JAK2 RGS21 HOXA1 DCAF6 ZNF493 GATA6 CYB5A IRAG2 SUPT4H1 COMMD8 KRTAP1-5 CCL11 HTR2B ZNF677 NRP2 MISO1 NIN CERS3 C3orf70 BLTP2 CCDC191
OR2C3 DNA2 PRG4 FOXD4L3 RP2 FAM13C ALDOB SYBU FAT4 CORIN CLDN12 LPP FOXD4L6 RPRD2 GABRR1 SLC35E1 ZFP14 ZNF189 ELAPOR2 CALD1 CEBPB RSF1 RFK NETO1 MAK
USP53 LRRN1 CAV2 DMAC2L NSUN3 MAD2L1BP TAS2R20 LSM8 CXADR TOX ASB5 PRDM1 CCSER1 POFUT4 EIF2A PTGS2 APAF1 SPOPL SPO11 RUSC2 NCK1 DTNA CYP4F11 TRNT1 CYP2C9
ACTR2 TMEM245 ARHGAP6 PPFIBP1 TCF24 PRR16 MIPOL1 FBXO34 NIP7 RNF149 SNCA ZNF674 OSTF1 CCDC127 HYAL4 JAM2 HSDL2 PABPC1L2B ZNF345 MED23 FAM135A ATP6V1G1 GPANK1 SLC66A1LP FMO5
CELA2B ZNF471 EPDR1 POLQ FBXO36 SPC25 CLEC12B PRH2 FNDC3A TIMM21 OPRM1 CDC14A PAPSS1 COPB2 DIPK2A GON4L PLGRKT POLK TSHR ARHGEF7 SPIN1 DKK2 ZNRF2 FLG HLTF
MOCS2 SMAD9 UBE2D1 RALGDS SLC30A5 EDEM1 C1GALT1C1 ABCE1 CCL7 PKP2 HAUS4 FMO2 BAZ1A ANKRD34B MCHR2 FBXO4 SH2D1A RHPN2 FAM161A ZNF680 HNF4G FAM174A WFDC13 TIGD4 DNAJC11
IRF2BP2 CHAD CDC20B VIRMA ABCD3 MANEA ZNF485 RPL34 CCL18 MS4A4A PROS1 PFDN4 LRRC18 MTCP1 C1D KIN SOX1 LURAP1L TEX12 GPR180 RNF14 SLC41A2 BRD10 LRIT2 CGNL1
RIMBP2 WDR37 NFIL3 VPS41 ST3GAL5 ZNF587B BLOC1S4 SRSF2 FBXO22 TERB2 NIBAN1 ZNF140 PHTF2 RREB1 RPS6KA6 GDPD1 SETD9 FBXO48 TBC1D26 CDK20 MPP7 TCAIM NIPBL STRIP2 QRSL1
RFX7 JARID2 KCNRG ANKRD7 ZNF365 MIS18A NFXL1 PHACTR2 SCML1 ST7 P2RY14 ALKAL2 SLC4A5 TM4SF18 TCF12 CD46 NMUR2 OR4N4 IL18R1 SLC38A3 DYNC2H1 RBM26 ANOS1 APCDD1 POLR1F
CDH17 IDI1 CEP120 INSYN2A PPM1B INSIG2 ARHGEF10L FKBP5 GABRA1 PDK1 RCHY1 MRPL42 ZBTB40 KIF13A KDM5D DDX55 ZWINT ELOVL6 OR2L13 DMGDH OR7A5 KIAA0586 TBC1D9 SLC8A1 RNLS
CIAO1 FLG2 PLEKHA5 TMEM207 ABCB10 HTR2C SLC9A4 SLC30A10 ITGAV MCM8 EFHC2 PLCL1 AHI1 WDR35 DCDC2 TSNAX COA1 LMBRD1 SLC5A8 RFTN2 STAP1 NAPEPLD DPY19L4 NDUFA5 AK7
HECTD2 RAG2 ZMAT3 HELLS FPR3 MAPK7 SNRPC NT5DC1 C7 SMPDL3A ATP5MG WNT16 IFIT5 MREG SLC66A3 AHSA2P PCDH11Y TAF12 RMND5A ACYP1 ABCC12 GPR65 DYNLT3 TBX22 DMAC1
FAM91A1 C8orf34 TMEM106B N4BP2L1 KLHL14 PDE4C TMEM26 C1orf141 MMP8 PNPT1 BBS7 GHSR CCNE2 SDHD PTPRQ CROT GCSAML TMEM123 HTR7 ABCC5 SMCO1 RPL22L1 IFNA8 MAPK14 TRPM3
FAM47E TMEM38B PPP1R2 CFAP47 GNPDA2 PEAR1 TMEM179B RFPL1 EFCAB5 HEATR5A MBLAC2 CRB1 XKR9 RAB12 RFPL2 SLC35D4 BPNT1 DEDD SLC25A31 KL DPP8 ADH4 GCLC ASPA CCNA2
NUDT11 ASTN2 PGGT1B NCOA1 CDK1 CCDC91 CCDC179 MYLIP SSR3 ATAD2B ZKSCAN3 STON1 BBS12 SLC35A5 LHFPL5 PCDH11X CYP3A4 ETS2 TRMT11 IBSP CPAP EIF2AK1 MICB MBL2 SI
MAP4K3 ANGPT2 POLI FRMD3 EIF3A UBR1 MTREX
